# combined pituitary hormone deficiency 6

Organism: Homo sapiens
Source: Alliance of Genome Resources disease annotations
Evidence codes: IAGP association of genotype and phenotype

A combined pituitary hormone deficiency that has material basis in heterozygous mutation in the OTX2 gene on chromosome 14q21.

Associated genes (1):
- OTX2 (orthodenticle homeobox 2): implicated, IAGP

Identifier: DOID:0061022
Synonyms: COMBINED PITUITARY HORMONE DEFICIENCY, DOMINANT; CPHD6
Parent terms: is a autosomal dominant disease; is a combined pituitary hormone deficiency
